Curated Gene Ontology annotations of one organism
Evidence codes: EXP inferred from experiment

extracellular region (cellular component, GO:0005576)
- C0HKF2 (Ocellatin-LB2): located in, EXP PMID:28115922; located in, EXP PMID:26635873
- C0HKF1 (Ocellatin-LB1): located in, EXP PMID:28115922
- C0HKF0 (Ocellatin-F1): located in, EXP PMID:28115922; located in, EXP PMID:26635873

Organism: Leptodactylus labyrinthicus
